ALG10B (Homo sapiens): relations recorded in curated interaction databases

ALG10B interacts with ATP5F1B (IntAct/BioGRID) [PMID 28514442, 33961781]; CD79A (IntAct/BioGRID) [PMID 32296183]; CRELD1 (BioGRID) [PMID 33961781]; KCNH2 (BioGRID/HPRD) [PMID 14525949]; NPLOC4 (IntAct/BioGRID) [PMID 28514442, 33961781]; SHISAL1 (IntAct/BioGRID) [PMID 32296183]; TRAFD1 (IntAct/BioGRID) [PMID 28514442].